# positive regulation of cholesterol biosynthetic process

Organism: Gallus gallus
Source: Gene Ontology annotations
Aspect: biological process
Evidence codes: IBA biological aspect of ancestor; IEA electronic annotation; ISS sequence or structural similarity

Any process that activates or increases the frequency, rate or extent of the chemical reactions and pathways resulting in the formation of cholesterol.

Genes annotated directly (2):
- FGF1 (fibroblast growth factor 1): involved in, ISS
- SCAP (SREBF chaperone): involved in, IBA; IEA

Genes annotated directly: involved in, IEA (8):
ABCG1, ABCG4, GNAI1, MAPK3, MBTPS2, PAQR3, SREBF1, SREBF2

Identifier: GO:0045542
Synonyms: positive regulation of cholesterol anabolism; positive regulation of cholesterol biosynthesis; positive regulation of cholesterol formation; positive regulation of cholesterol synthesis; up regulation of cholesterol biosynthetic process; up-regulation of cholesterol biosynthetic process
Parent terms: is a regulation of cholesterol biosynthetic process; is a positive regulation of cholesterol metabolic process; is a positive regulation of sterol biosynthetic process; is a positive regulation of alcohol biosynthetic process
Regulates: positively regulates cholesterol biosynthetic process
